Organism: Homo sapiens
Source: Enrichr library PFOCR Pathways 2023
Set type: genes read from a pathway figure of a published paper
Resource: https://pfocr.wikipathways.org/

Genes (10):
PTEN, MITF, HRAS, MTOR, GNA11, NRAS, BRAF, KRAS, PDK1, GNAQ

Set: PMC4324736 F3
Study: PMC4324736
